Organism: Homo sapiens
Source: MSigDB 2026.2.Hs, GO biological process

Members (109):
- KLHL3 (kelch like family member 3)
- NPHS1 (NPHS1 adhesion molecule, nephrin)
- ACAT1 (acetyl-CoA acetyltransferase 1)
- IRX2 (iroquois homeobox 2)
- PAX8 (paired box 8)
- SMAD7 (SMAD family member 7)
- HNF1B (HNF1 homeobox B)
- LHX1 (LIM homeobox 1)
- KLF15 (KLF transcription factor 15)
- TACSTD2 (tumor associated calcium signal transducer 2)
- EDN1 (endothelin 1)
- BMP4 (bone morphogenetic protein 4)
- KIF26B (kinesin family member 26B)
- BMP2 (bone morphogenetic protein 2)
- FGF1 (fibroblast growth factor 1)
- FGF2 (fibroblast growth factor 2)
- LIF (LIF interleukin 6 family cytokine)
- TCF21 (transcription factor 21)
- WNK4 (WNK lysine deficient protein kinase 4)
- PTPRO (protein tyrosine phosphatase receptor type O)
- SIX4 (SIX homeobox 4)
- PAX2 (paired box 2)
- LGR4 (leucine rich repeat containing G protein-coupled receptor 4)
- SMO (smoothened, frizzled class receptor)
- SMAD5 (SMAD family member 5)
- MAGI2 (membrane associated guanylate kinase, WW and PDZ domain containing 2)
- HEYL (hes related family bHLH transcription factor with YRPW motif like)
- VEGFA (vascular endothelial growth factor A)
- SDC4 (syndecan 4)
- SALL1 (spalt like transcription factor 1)
- CALB1 (calbindin 1)
- CAT (catalase)
- FGFR2 (fibroblast growth factor receptor 2)
- FOXJ1 (forkhead box J1)
- CITED1 (Cbp/p300 interacting transactivator with ED-rich tail 1)
- PROM1 (prominin 1)
- SLC22A6 (solute carrier family 22 member 6)
- WT1 (WT1 transcription factor)
- AQP1 (aquaporin 1 (Colton blood group))
- STAT1 (signal transducer and activator of transcription 1)
- UMOD (uromodulin)
- ROBO2 (roundabout guidance receptor 2)
- ARG2 (arginase 2)
- DLL1 (delta like canonical Notch ligand 1)
- MYC (MYC proto-oncogene, bHLH transcription factor)
- FOXD1 (forkhead box D1)
- MEF2C (myocyte enhancer factor 2C)
- TGFB1 (transforming growth factor beta 1)
- WNT11 (Wnt family member 11)
- GPC3 (glypican 3)
- NPHS2 (NPHS2 stomatin family member, podocin)
- MAGED1 (MAGE family member D1)
- SMAD1 (SMAD family member 1)
- PKD1 (polycystin 1, transient receptor potential channel interacting)
- GREM1 (gremlin 1, DAN family BMP antagonist)
- HOXD11 (homeobox D11)
- BMPER (BMP binding endothelial regulator)
- AQP11 (aquaporin 11)
- TMEM59L (transmembrane protein 59 like)
- WNT7B (Wnt family member 7B)
- NOTCH2 (notch receptor 2)
- FOXC1 (forkhead box C1)
- MTSS1 (MTSS I-BAR domain containing 1)
- CD24 (CD24 molecule)
- SLIT2 (slit guidance ligand 2)
- SMAD6 (SMAD family member 6)
- GDNF (glial cell derived neurotrophic factor)
- HS3ST3A1 (heparan sulfate-glucosamine 3-sulfotransferase 3A1)
- CER1 (cerberus 1, DAN family BMP antagonist)
- HES5 (hes family bHLH transcription factor 5)
- IRX3 (iroquois homeobox 3)
- EPCAM (epithelial cell adhesion molecule)
- SMAD2 (SMAD family member 2)
- HS3ST3B1 (heparan sulfate-glucosamine 3-sulfotransferase 3B1)
- BASP1 (brain abundant membrane attached signal protein 1)
- AGT (angiotensinogen)
- PODXL (podocalyxin like)
- NOG (noggin)
- GATA3 (GATA binding protein 3)
- MYO1E (myosin IE)
- SFRP1 (secreted frizzled related protein 1)
- CD34 (CD34 molecule)
- JAG1 (jagged canonical Notch ligand 1)
- SMAD3 (SMAD family member 3)
- OSR1 (odd-skipped related transcription factor 1)
- HOXB7 (homeobox B7)
- SIX2 (SIX homeobox 2)
- SHH (sonic hedgehog signaling molecule)
- SIX1 (SIX homeobox 1)
- SOX9 (SRY-box transcription factor 9)
- PKD2 (polycystin 2, transient receptor potential cation channel)
- TFAP2B (transcription factor AP-2 beta)
- BMP7 (bone morphogenetic protein 7)
- SIM1 (SIM bHLH transcription factor 1)
- SOX8 (SRY-box transcription factor 8)
- IQGAP1 (IQ motif containing GTPase activating protein 1)
- CTNNB1 (catenin beta 1)
- EDNRA (endothelin receptor type A)
- AGTR2 (angiotensin II receptor type 2)
- NOTCH1 (notch receptor 1)
- PECAM1 (platelet and endothelial cell adhesion molecule 1)
- NPNT (nephronectin)
- KANK2 (KN motif and ankyrin repeat domains 2)
- POU3F3 (POU class 3 homeobox 3)
- SLC22A1 (solute carrier family 22 member 1)
- IRX1 (iroquois homeobox 1)
- HOXA11 (homeobox A11)
- HES1 (hes family bHLH transcription factor 1)
- CRLF1 (cytokine receptor like factor 1)

Gene set: GOBP_KIDNEY_EPITHELIUM_DEVELOPMENT
kidney epithelium development
Exact source: GO:0072073
